Organism: Drosophila melanogaster
Source: Gene Ontology annotations
Aspect: biological process
Evidence codes: IGI genetic interaction; IMP mutant phenotype

Genes annotated directly (35):
- Amph (Amphiphysin): involved in, IMP PMID:11748137
- Cam (Calmodulin): involved in, IMP PMID:21943192
- capt (capulet): involved in, IMP PMID:21943192
- chp (chaoptin): involved in, IGI with prom PMID:17036004; IMP PMID:26002102; IMP PMID:31371377
- crb (crumbs): involved in, IMP PMID:11222137; IMP PMID:14631116
- DCTN1-p150 (Dynactin 1, p150 subunit): involved in, IMP PMID:9108366
- didum (dilute class unconventional myosin): involved in, IMP PMID:17517962
- dysc (dyschronic): involved in, IMP PMID:21943192
- EMC3 (ER membrane protein complex subunit 3): involved in, IMP PMID:25715730
- eys (eyes shut): involved in, IMP PMID:17011488; IMP PMID:17036004
- fry (furry): involved in, IMP PMID:9475739
- grh (grainy head): involved in, IMP PMID:21943192
- Lis-1 (Lissencephaly-1): involved in, IMP PMID:21943192
- mbl (muscleblind): involved in, IMP PMID:21943192
- Mob2 (Mob2): involved in, IMP PMID:19834743
- Moe (Moesin): involved in, IMP PMID:14724125; IMP PMID:31371377
- msk (moleskin): involved in, IMP PMID:17110483
- ninaE (neither inactivation nor afterpotential E): involved in, IMP PMID:11110667
- Nrk (Neurospecific receptor kinase): involved in, IMP PMID:21943192
- oc (ocelliless): involved in, IMP PMID:12967559; IMP PMID:20667913; IMP PMID:8575625
- p47 (p47): involved in, IMP PMID:11782408
- Pph13 (PvuII-PstI homology 13): involved in, IMP PMID:12900454; IMP PMID:20667913
- PQBP1 (Poly-glutamine tract binding protein 1): involved in, IMP PMID:26002102
- prom (prominin): involved in, IMP PMID:11782408; IMP PMID:17036004
- Pten (Phosphatase and tensin homolog): involved in, IMP PMID:16431366
- Rab11 (Rab11): involved in, IMP PMID:15728675
- Rac1 (Rac1): involved in, IGI with ninaE PMID:11110667; IMP PMID:11110667
- Rip11 (Rab11 interacting protein): involved in, IMP PMID:17517962
- rumi (rumi): involved in, IGI with eys PMID:25412384; IMP PMID:25412384
- Slik (Sterile20-like kinase): involved in, IMP PMID:31371377
- SP2353 (SP2353): involved in, IMP PMID:21943192
- Syn2 (Syntrophin-like 2): involved in, IMP PMID:19836389
- Synd (Syndapin): involved in, IMP PMID:31371377
- tsr (twinstar): involved in, IMP PMID:18423434
- vimar (visceral mesodermal armadillo-repeats): involved in, IMP PMID:21943192

Further genes annotated to more specific terms (8):
- ninaG (ninaG)
- PIG-V (Phosphatidylinositol glycan anchor biosynthesis class V)
- tau (tau)
- PIG-S (Phosphatidylinositol glycan anchor biosynthesis class S)
- Sec6 (Secretory 6)
- GAA1 (Glycosylphosphatidylinositol anchor attachment 1)
- Ire1 (Inositol-requiring enzyme-1)
- PIG-C (Phosphatidylinositol glycan anchor biosynthesis class C)

GO term: rhabdomere development
The assembly and arrangement of a rhabdomere within a cell. The rhabdomere is the organelle on the apical surface of a photoreceptor cell that contains the visual pigments.
Identifier: GO:0042052
Synonyms: rhabdomere organization
Parent terms: is a organelle organization; part of compound eye photoreceptor development
Child terms with annotated genes: rhabdomere membrane biogenesis (9); rhabdomere morphogenesis (5)
